Organism: Sus scrofa
Source: Gene Ontology annotations
Aspect: biological process
Evidence codes: IEA electronic annotation

Genes annotated directly (2):
- CFAP52 (cilia and flagella associated protein 52): involved in, IEA
- ENKUR (enkurin, TRPC channel interacting protein): involved in, IEA

GO term: establishment of left/right asymmetry
The initial formation of the type asymmetry in an organism's body plan or part of an organism with respect to the left and right halves.
Identifier: GO:0061966
Parent terms: is a determination of left/right symmetry
